# non-canonical Wnt signaling pathway (GO:0035567)

Organism: Mus musculus
Source: miEAA, GO Annotations indirect mature

microRNAs (79):
mmu-miR-1192, mmu-miR-1195, mmu-miR-124-3p, mmu-miR-126a-3p, mmu-miR-139-5p, mmu-miR-140-5p, mmu-miR-142a-5p, mmu-miR-146a-5p, mmu-miR-154-5p, mmu-miR-181a-5p, mmu-miR-183-5p, mmu-miR-184-3p, mmu-miR-188-3p, mmu-miR-194-5p, mmu-miR-1958, mmu-miR-19a-3p, mmu-miR-19b-3p, mmu-miR-1a-3p, mmu-miR-206-3p, mmu-miR-223-3p, mmu-miR-26a-5p, mmu-miR-297a-5p, mmu-miR-297b-3p, mmu-miR-301b-3p, mmu-miR-3059-5p,
mmu-miR-3065-5p, mmu-miR-3076-5p, mmu-miR-3082-5p, mmu-miR-3089-5p, mmu-miR-31-5p, mmu-miR-3113-5p, mmu-miR-323-3p, mmu-miR-324-3p, mmu-miR-329-3p, mmu-miR-335-3p, mmu-miR-340-5p, mmu-miR-344d-3p, mmu-miR-344e-3p, mmu-miR-362-3p, mmu-miR-369-3p, mmu-miR-374b-5p, mmu-miR-376c-3p, mmu-miR-410-3p, mmu-miR-448-3p, mmu-miR-466a-3p, mmu-miR-466d-3p, mmu-miR-466d-5p, mmu-miR-466e-3p, mmu-miR-466f-3p, mmu-miR-466i-5p,
mmu-miR-466k, mmu-miR-466l-5p, mmu-miR-466n-3p, mmu-miR-466q, mmu-miR-467f, mmu-miR-467g, mmu-miR-493-3p, mmu-miR-495-3p, mmu-miR-499-5p, mmu-miR-511-3p, mmu-miR-541-5p, mmu-miR-544-5p, mmu-miR-654-3p, mmu-miR-669b-5p, mmu-miR-669c-3p, mmu-miR-669e-5p, mmu-miR-669f-3p, mmu-miR-669h-3p, mmu-miR-669i, mmu-miR-669j, mmu-miR-669k-3p, mmu-miR-669m-3p, mmu-miR-673-5p, mmu-miR-675-3p, mmu-miR-742-3p,
mmu-miR-758-3p, mmu-miR-7b-5p, mmu-miR-804, mmu-miR-9-5p
